Organism: Canis lupus familiaris
Source: Gene Ontology annotations
Aspect: biological process
Evidence codes: IEA electronic annotation

Genes annotated directly (1):
- NECTIN2 (nectin cell adhesion molecule 2): involved in, IEA

GO term: susceptibility to T cell mediated cytotoxicity
The process of causing a cell to become susceptible to T cell mediated cytotoxicity.
Identifier: GO:0060370
Parent terms: is a positive regulation of T cell mediated cytotoxicity
